Organism: Mus musculus
Source: MSigDB 2026.2.Mm, Mammalian Phenotype Ontology

Members (10):
- B4galt2 (UDP-Gal:betaGlcNAc beta 1,4- galactosyltransferase, polypeptide 2)
- Ctnna2 (catenin alpha 2)
- En1 (engrailed 1)
- Fign (fidgetin)
- Kcnj6 (potassium inwardly-rectifying channel, subfamily J, member 6)
- Mid1 (midline 1)
- Neurod4 (neurogenic differentiation 4)
- Pax5 (paired box 5)
- Skor2 (SKI family transcriptional corepressor 2)
- Unc5c (unc-5 netrin receptor C)

Gene set: MP_ABNORMAL_CEREBELLAR_LOBULE_FORMATION
anomaly in the formation of the lobes of the cerebellum
Exact source: MP:0006097
